# 20054351-TableS2

Organism: Homo sapiens
Source: Harmonizome dataset GeneSigDB Published Gene Signatures
Set type: PubMedID
Association: gene-PubMedID associations by PubMedID of publication reporting gene signature
Measurement: association by data aggregation

Genes (35):
LHFPL2, AKAP12, SMIM14, UBE2E2, CDC42SE1, FZD7, HMGN3, CREG1, PELI1, RAVER2, CNN3, FUT8, FNDC3B, CPEB2, PDIK1L, ASH2L, RNF139, UBE2R2, IGFBP5, ORMDL2, CCDC6, FNDC3A, GPD2, GLCCI1, TRAF4,
LRIG3, RASSF5, ARRDC3, S1PR1, TFAP2C, EEF2K, BCL11A, TMEM183A, CCND2, WNT5A

Study: PMID:20054351
Link: http://genesigdb.org/genesigdb/signaturedetail.jsp?signatureId=20054351-TableS2
